Organism: Mus musculus
Source: Gene Ontology annotations
Aspect: molecular function
Evidence codes: IEA electronic annotation; ISO sequence orthology; ISS sequence or structural similarity

Genes annotated directly (1):
- Mindy2 (MINDY lysine 48 deubiquitinase 2): enables, ISS; IEA; ISO

GO term: K11-linked polyubiquitin modification-dependent protein binding
Binding to a protein upon poly-ubiquitination formed by linkages between lysine residues at position 11 in the target protein.
Identifier: GO:0071795
Parent terms: is a polyubiquitin modification-dependent protein binding
